Organism: Homo sapiens
Source: DSigDB
Evidence: PubChem bioassay activity

Targets (1):
- EHMT2 (euchromatic histone lysine methyltransferase 2): Potency 35.4813 uM

Compound: phenindione
